TfIIA-L (Transcription factor IIA L) (part 1 of 3)
Drosophila melanogaster, GTRD 18.06

Method: at least one ChIP-seq meta-cluster of the factor in the promoter, -1000 to +100 bp from the transcription start site

Bound genes (7734):
mir-9377 asRNA:CR44843 PIG-Wb Gs2 lncRNA:CR45354 tws Nup188 Sec23 CG3107 CG3777 CG17598 Gr97a GstO1 CG15201 SpdS pch2 U2A lin-52 KLHL18 egl CG8818 CG13175 sncRNA:CR43603 Pdhb M7BP
ATPsyngamma Nrx-1 tRNA:Ile-TAT-1-1 CG9008 hng2 TpnC73F faf Cpes CecC asRNA:CR44872 ATPsynbeta Oda Hml cutlet mRpL38 NdufA3 Pif1B wapl FBgn0266452 snRNA:U2:34ABb Sras snoRNA:Me28S-A3407a janA CG4119 Secp43
CG31224 Trl her CG4238 S2P mRpS18A lncRNA:CR43765 FBgn0265193 CG9855 for Rpn11 CG18731 lectin-28C Gs1l Cht2 UQCR-C1 RpL22 Tusp RpS15 lawc asRNA:CR46005 Lnk Hibch Mtr4 ATP8A
Tsp39D CG9902 CG30291 Golgin104 Ublcp1 lncRNA:CR44868 CG15202 CG6420 Acadvl SIDL Dtwd2 CG8243 lncRNA:CR44712 Atg3 mib2 CG42542 CG14683 nkd tRNA:Ser-CGA-1-4 CG7530 CG32147 spn-D Ptpmeg2 put CG32267
Eaf lncRNA:CR44056 l(1)10Bb net CG11307 Trap1 CG18809 CG13123 Mps1 enc Art3 CG10628 Mgat2 hth Rac1 Ing5 ncm Tnks lncRNA:CR44146 CG14757 RpL35A beta4GalNAcTB CG14450 CG15199 retm
Pmm2 CG15365 AMPKalpha Bdbt Vap33 sals CG9231 CG33095 mRpL18 Dic1 superdeath Syx13 Dok Tep4 lbk ERp60 gudu CG8578 nac CG12818 lncRNA:CR33963 Uba5 Lar lncRNA:CR44316 Cyp4e2
tRNA:Ala-AGC-2-8 bbc SmF RpL9 asf1 DAT lncRNA:CR44440 mEFG1 U3-55K ORMDL CG43367 yki wac CG42327 Ak3 Opa1 CG7509 Kdsr CG14767 Rab11 Nepl8 asRNA:bsAS Elys pea RpS30
Tsp RpL18A Gip Gdap2 Rpi gem cpa CG7458 CG1603 kz Rpn9 FBgn0264751 asRNA:CR46107 Spps Mlc2 CG31793 CG2260 Reps CG6321 pnr mRpL52 CG16952 qtc Fkbp14 PolI
CG45218 Dh44-R2 Pex16 l(3)neo43 CG17385 CG1575 pre-mod(mdg4)-Y Pfas snRNA:U1:82Eb CG17544 SLC5A11 Cyp40 CG43293 CG8500 CG11590 Usp14 CG10646 drk CG13004 snoRNA:Or-CD11a rnh1 zfh2 CG32814 CG3045 CG17207
GrlHz Arglu1 CG4968 lncRNA:CR44503 dco CalpB Lnpk tRNA:Pro-CGG-2-3 CG11050 CG7556 CG9988 eIF3c PIG-U az2 CG4042 snoRNA:Psi28S-1232 Coq7 GLS Fer3 ms(3)K81 asRNA:CR45396 Rad17 CG1275 Sap30 Ubr3
CG9175 Zip88E MRP chn CG13919 Sfxn1-3 CG6664 CG14223 lncRNA:CR44717 ArgRS-m ClC-c mms4 OXA1L CG4554 CG3760 asRNA:CR45895 mir-2501 GstT4 shot Su(var)2-10 Afg3l2 Trxr1 Bet3 Mhcl Fatp1
CG2906 CG12811 brwl asRNA:CR44168 lncRNA:CR45215 WRNexo nej tho2 CG13630 Ccdc114 cN-IIIB CG7453 RpL27 Rtel1 Snapin Eip75B CG5510 CG6686 x16 CG33791 Nup62 CG13032 bwa Miro CG45085
Ogdh Rpt4 ste24a l(2)k14505 CG33493 Scox atms tal-AA Galphaq Kat60 robo1 CG9795 CG7950 Sas-6 CG8861 CG3071 ave Indy CG13192 CG8321 p130CAS CG18048 CG8668 Pgm2a mRpL49
Fili Cad87A Slc45-1 ATPsynG Urod Nuak CG14135 CG43844 Pex3 CG44249 dare AspRS-m Als2 FBgn0027885 Sfp24F CG4972 osi Samtor CG42747 Uev1A Pomp IntS2 asRNA:CR45134 Actn pdgy
Z600 mRpL40 lncRNA:CR45297 Smyd3 GstD7 hfp Lhr galectin CG3552 Ca-alpha1T stg Mettl4 snRNA:U5:34A CG17568 snoRNA:Psi28S-2626 CG9667 lncRNA:CR45472 CG8306 CG5708 Gga Mical CG4820 CG7115 Tektin-C CG7544
Ssl1 CG12129 dpr19 Cals spirit Atf6 CG14200 frc lncRNA:CR43130 CG7778 RpL10 CG30122 tRNA:Tyr-GTA-1-8 lost Gos28 Pngl CG31109 Sema2b CG3655 CG7255 Wnt5 CG5377 didum CG10347 AOX3
RhoGDI FBgn0086031 Trissin Droj2 p24-1 Pka-R1 CG9839 Fic Spn88Eb KrT95D Mppe SdhD srl AstA asRNA:CR45008 sev CG1998 cad otk2 CG34140 Hpr1 botv CG17681 CG2100 Idgf6
raw Fatp3 Mapmodulin Mtl Taf9 Arpc1 CG4497 yrt CG3589 Uros1 mei-P26 Ugt35D1 Xpac MED7 dac Cyp6w1 CR45315 Syn2 Desat1 Gbeta5 CG6106 rdgC pygo Arp5 Rap2l
Klp98A CG42363 rod Dpit47 ras wde Fbxl4 CG8944 Spase22-23 east mir-282 CG6833 CCT3 CG33463 Eip63E CG6712 lncRNA:CR45471 CG7518 Saf6 CG7565 Appl Tep2 Dscam1 Spg7 CG30414
spag snoRNA:Me28S-U3344a kcc Acox57D-p Nrd1 Tsp26A RasGAP1 Smyd5 Usf HERC2 CG17141 CG8950 GckIII CG45049 FBgn0086081 SamDC asRNA:CR45009 Unr RapGAP1 CG7044 G9a CG12204 CG12391 CG3397 Bmcp
pum pds5 frtz Ir48c Gagr CG18249 lncRNA:CR44218 CG10674 PolrMT Polr3E CG17233 snoRNA:Psi18S-1347b CG7168 CG15742 mal CG2931 GXIVsPLA2 mats CG11638 Or88a Vti1a fend Cpr62Ba Reck CG14969
lncRNA:CR45166 Rich CG7600 CG6195 numb Lerp Usp10 Polr2E asRNA:CR45135 nAChRalpha3 stas Evi5 mRpL21 sta Dfd CG6847 CG5885 sxc Polr2A CG3556 pre-mod(mdg4)-V Patronin Jhbp3 pn Vha16-1
Tab2 CG14286 CG32573 Corin dgt1 vvl CG9427 CG1317 CG42305 CG5989 CG4004 CG33172 eIF2beta CG43759 Vps4 CG7379 CycA CG13365 SrpRalpha Set1 Paip2 CG3224 CRMP IP3K2 CG32202
CG1371 CG3909 Cpsf160 mir-4968 Ostgamma CG30496 CG17292 asRNA:CR43889 Sbf CG31278 Cchl CG11398 Cdk9 CG40045 snRNA:U5:63BC nonA Ubc4 barc CG14711 CG34290 Nepl16 Deaf1 Hrd3 CG8079 GPHR
Ran CG34386 CG4615 CycE CG5339 RpL3 CG16935 stac BEAF-32 CG4282 GC1 Txl lncRNA:CR44209 rdgA GIIIspla2 CG7841 Ire1 Sox15 Ddx1 Tom20 mt:tRNA:Cys-GCA tRNA:Ser-TGA-2-1 CG14464 Ate1 CG14502
Ote SdhB Brca2 Taf1 Ugt37D1 eIF4E6 PIG-N lncRNA:CR45298 MFS3 asRNA:CR44381 Nmnat CG43102 Muted IntS14 Strip Toll-7 RpS14a Cyp6u1 slmo CG12730 CG12746 FBgn0021818 His2Av CG10011 CG7970
Acat2 egg PRL-1 eIF3i Kdm5 Pdp tinc CG6051 PolA2 pre-mod(mdg4)-I MAGE ATP6AP2 CG11007 CG4186 anne CG12107 Ank mir-4985 CG5323 CD98hc UbcE2M lncRNA:CR45474 tank Vamp7 Glt
Nnf1b Cdc42 rump CG3436 Dpm1 Nf-YA CG42361 CG7685 ND-B14.7 lncRNA:CR44556 Cox17 FBgn0022772 CG6293 CG13775 CG32767 Trm7-34 Hmgs CG10431 maf-S boca CG13339 AnxB9 CG13085 Tmhs CG6785
His-Psi:CR31616 GAA1 CG31125 Aasdh Mgat3 kirre Tnpo-SR CG34117 MED17 l(3)73Ah CG43175 Srp72 CG7601 Sem1 mir-966 CG13315 Mgat4a grnd CG9154 Fnta Rs1 CG5758 CG12702 Tim8 Nipped-B
Gapdh2 exu Abl lncRNA:CR43654 CG13605 CG15653 elg1 mRpL9 lncRNA:CR44715 FBgn0036999 Gp150 Prosbeta7 CG3337 RpL23A ubl mthl9 wun2 CG17110 CG3520 babo Fen1 Nmdar1 CG32263 atl salm
Egfrap CG30159 bol nmd CG13654 Mst36Fa IM18 Tbc1d22 CG32772 M6 sgll MtnA Hecw CG7668 CG15517 Suv3 Pi4KIIIalpha Ndfip CG11791 NT5E-2 Pus10 CG4658 RpL41 CG3748 CG9727
RpS10a swa CG18766 aos Swt1 Irk1 CG10098 CG31259 Rbcn-3B shn Adar CG18178 CG13252 ND-B12 CG32365 CG8927 ppk29 Nf-YB mei-S332 Coprox slp2 CG6013 glo Sema1b Atg9
scaf CG11170 eater cyc pim CG9932 Vta1 CG15706 Rtnl2 FucTB PGRP-LE lectin-24Db U2af38 CG6961 peg ebo THADA CG13014 CG1236 CG9784 Upf2 CG31249 Patsas CG30427 CG8891
dx gcl CG1636 phtf Tbce CG42663 wmd tRNA:Trp-CCA-2-2 CG5608 Pdcd4 eIF2A FBgn0265186 CG42806 CG10026 CG30096 rg CG8892 ND-75 Sulf1 CG1092 asRNA:CR45873 CG10863 ntc zpg CG5535
Sf3a2 mkg-p CG12744 Epg5 nAChRalpha7 CycG CG11474 CG9150 CG12099 CG10222 EloB CG15561 Traf4 CG9356 kune PolG2 Yip1d1 sip3 Rpn5 olf186-M Tbca CG7755 Arf6 CG1532 CG32017
ATPsynCF6 glu His-Psi:CR33805 Mob2 apolpp Taf7 AGO1 Gr94a BBS1 Hnf4 crc Mtp mtgo Fur1 CG14275 Duox CG30091 Sema2a CG8765 Srg3 CG6650 Tpt CG14073 CG11583 DnaJ-H
CG15877 IleRS Grip91 NC2alpha SERCA Ccm3 CG6153 lncRNA:CR34044 kraken RpL17 lncRNA:CR44294 Obp47b Cdc37 nxf2 pigs sty CG12012 CG15160 MED28 Bro CG11902 P5CDh1 FBgn0030294 CG11342 lncRNA:CR45618
lncRNA:CR45047 Boh2 CG15343 e(y)3 HP5 cni spg lncRNA:CR44662 asRNA:CR45806 CG11109 CG1902 Prip Nop60B asRNA:CR44690 brm lncRNA:CR43830 ttm50 Dgk lncRNA:CR45514 CG17985 Unc-115a CG7849 cav Nop17l Hrb27C
shi Rab35 CG31301 CG10959 raskol CG10337 Dhod bves Spn CG8379 wus PheRS-m CG42676 Kpc1 CG8173 Golgin97 rept Spec2 GlnRS ksr CG45088 GstE8 Nhe1 Nup160 shrb
Scgbeta kst dia CG12395 a6 Tpc1 CG14309 CG2875 Gyf hec ND-15 lncRNA:CR46258 SCaMC CG9205 defl grn Usp39 meso18E ckn pre-mod(mdg4)-C CG7943 Gapdh1 upSET Rbf2 grass
RpS29 ea Tig Ent2 REPTOR CG9331 Hsepi Arts CG17528 sca CG13901 lncRNA:CR44149 dnr1 msl-3 CG12084 Sym CG17896 Sar1 RpL12 CG1648 Tango9 Su(z)12 glec CG34005 CG12128
cas Dph3 pic CG14186 Not11 dgt4 CG11030 Atg6 Zw Saysd1 Hus1-like Cks30A Socs16D GstT3 Mgat1 Rcd2 CG17646 CG9117 Sac1 CG7987 Rca1 Cbp80 CG11695 inv lobo
rno CG14085 eIF2Bgamma Ptx1 mop CG42271 chm hlk msi asRNA:CR46082 CG5043 DnaJ-60 Slu7 Cdc6 CG31064 tRNA:Leu-TAA-2-1 Dcps lncRNA:CR44444 CG3032 RpL24 CG42588 CG31373 Kah CG11141 eIF3j
Cftr slp1 dsh SPoCk wun CG10866 Jasper Parp1 CG31100 EMC1 asRNA:CR46263 Pgi fs(1)K10 twr Rad51D Zip102B eIF3k Abcd3 Pbgs glob1 asRNA:CR44972 Npc2b Apl CG18547 Coa8
CG4360 CG31810 ND-39 Zw10 Trm7-32 deltaCOP Dhc64C pie Hsl Prx6b Cpsf73 asRNA:CR44169 ari-2 CG32638 mRpL17 CHOp24 ebd1 su(sable) CG43124 CG11617 CG9986 peng CG4020 orb CG30001
mRpS17 CG13689 lncRNA:marge Dera Mgtor Cog1 mir-3643 rst CG14968 CG7881 mtd Syx16 Use1 CG8191 EMC8-9 CCT7 asRNA:CR44429 mfr SAK CG12560 Eip74EF Wdr33 Pp2B-14D CG9636 par-1
CG9641 Snm1 Uhg1 CG2767 Flo1 Tsp42El CG33695 Ppcdc bel vas CG4984 Not1 Chd3 His1:CG33801 Ho CG31751 CG11899 snoRNA:Me28S-C3227a CG31344 Brms1 ssp RpL19 RpS9 dpp RpL39
squ CG11362 Dlc90F CG30466 Vps8 Sin3A Nup358 CG13970 CG1463 CG8569 Ulp1 eRF3 Argk2 GATAd NUCB1 CG14982 Hira RyR Hsc70-4 CG40228 Spn28Db cana ssp2 bsk RpS21
bora gb snoRNA:Irbp-a wrd snoRNA:Me28S-A1322 Gmppb TM9SF2 heca Marc CG14762 mus201 CG8611 roh Khc-73 AIMP2 CG14810 CG12320 CG5815 CG30010 l(3)87Df pasi1 ric8a CG5033 Crk Etfb
Rap1 CG8388 FASN1 Pits mir-9370 asRNA:CR45891 Bka MnM pnt CG8366 Dlip1 CG2211 HIPP1 cl lncRNA:CR44518 Hph dnk asRNA:CR44807 bun snoRNA:Psi28S-3308 TFAM CG14053 Rpn12 Nedd4 CG42726
CG31365 Idh Ufl1 aft Dpm2 CG34183 CysRS-m coro Sil1 lncRNA:CR46322 Nsun2 Magi MED22 CG3168 Gar1 CG2938 CG14864 Rel CG8097 L2HGDH Mink CG4041 CG44040 Nak Hrb98DE
CG12321 CG13392 sog lute Or67b Moe CG6443 ema UK114 pod1 Marf1 CG42353 Ubqn CG4452 papi CG3176 cv rdgBbeta Uba2 CG7506 Kua CG44303 kud gkt CG12608
CG8939 CG6923 CG12121 RtGEF cbc CG42238 tRNA:Ala-CGC-1-3 Gs1 rdgB foi Npc2e NFAT BRWD3 ATPsynE Isha Reg-2 CG34293 sw asRNA:CR45828 Polr3F snRNA:U2:34ABa CG44325 key CG3061 lncRNA:CR44016
lncRNA:CR30055 Strica jagn Spf30 Shrm Rrp45 zuc snoRNA:Me28S-A774b CG12159 CG16890 CG31141 Nagk CG34174 alpha-Man-IIa RNaseMRP:RNA Ugt302C1 CG6356 CG12343 CG8128 waw CG1513 CG12241 CanB2 CR43671 CG10147
BCL7-like lgs Pgam5 CG17221 toc CG5500 Mondo mino Dbp21E2 RagA-B CG18135 lncRNA:CR44974 en ACC Mtpbeta chas CG11367 CCT1 kel lncRNA:CR45632 Bap60 CG7148 Prosap Polr1F Pif1A
hyd CG2887 Baldspot CG34195 Cdc50 fus nuf CG10265 Gem3 betaGlu CG4822 SLIRP2 Sec24CD CG3281 TM9SF4 Ttc19 Arpc4 Lac Mekk1 Stoml2 tRNA:Val-AAC-2-1 lncRNA:CR44620 CG8135 CG11737 Pvr
CG11523 Sting Hen1 CG4887 pre-mod(mdg4)-AD hay mir-4910 tea DCTN6-p27 Prosbeta2 klu CG4390 CG3603 Blm Atet Orcokinin MEP-1 Fs(2)Ket Tango5 Ugt49B1 Tret1-1 mei-38 svp CG8526 aay
Keap1 t Ube4B RpS18 MED10 CG10466 drn CG32221 snoRNA:Me28S-U2134a Oga alpha4GT1 erm CG31898 dpr1 CG5390 SMSr CG11964 Snx1 tapas mir-308 Hers Nup35 Vps24 Msh6 CG6908
idc Ars2 VhaM9.7-a lncRNA:CR31840 CG12541 mask CG8401 Tmx3 Itpr slx1 CG17493 dpr14 Hsp27 CG32066 Pdp1 sn plum CROT tal-1A CrebA HipHop mRpS30 spartin CG3594 Dd
CG11257 mRpL51 CG40472 dome CG5910 Mrtf cos GlcAT-I CG32022 Oatp30B Jwa Ciz1 ThrRS lncRNA:CR44814 CSN3 lz lectin-33A CG30349 lncRNA:CR46257 Cdk12 Mcm2 dom Doc1 CG46311 oaf
Ibf2 CG8475 CG3566 mof lncRNA:CR44129 CG7137 Sec61beta Arc42 Dlg5 Vps39 dhd mRpS28 Mad CG6701 CG32483 Ctr9 CG1965 ClpX CG10602 EndoB Charon CG12991 Rab1 vsg CG9917
tub Sec24AB CG15611 sdk mrt CG12301 CG1103 hwt Nup153 CG4627 pk GstE10 CG8272 Nulp1 Spn55B mir-2283 Mgstl Aduk Vha68-1 eRF1 Lrr47 Rpt3 Diap2 JhI-21 CG10171
snoRNA:Me18S-C1366 Septin1 Snx3 Sdhaf3 CG15107 TBC1d7 sordd1 Btnd crm COX6B Septin4 Kr-h2 Aps RhoGAP54D rig CCHa1-R CG32428 CG14339 dbe CG9062 sina ctrip His4r Arms Sec10
tara CG7139 ver gammaTub23C Inx2 CG31145 lncRNA:CR45662 Polr2M mldr CG30016 CG2493 CG42394 Tudor-SN FBgn0035987 comm RpS4 asRNA:CR44030 CG6985 snRNP-U1-70K eEF2 Syx6 Rm62 RpL40 FBgn0039177 myd
AQP Prim2 Sfp26Ad Usp2 snoRNA:Psi28S-1175a CG6791 RpS6 Scsalpha1 Dg ham IleRS-m lncRNA:CR44679 Lztr1 Neb-cGP CheB93b lncRNA:CR42794 Arl5 CG1316 LamC sbm CG7523 gas tRNA:Glu-TTC-1-4 CG10681 peb
CG2003 DCTN3-p24 Nmdmc CG18278 Alp1 puc CG3402 FBgn0086082 smo NdufV3 eg Rpn2 mRpS33 CG7166 CG3040 CstF50 kermit CG42455 POLDIP2 CG10874 lap Gr61a Rtca wake CG7772
mir-2496 ATPsynO mRpL24 CG5174 CG5281 lncRNA:CR43431 lncRNA:CR45433 CG1578 RpS8 CG9003 MTA1-like lncRNA:CR45670 CG12279 prd l(2)09851 CG8155 sens-2 CG7420 Rop CG5986 CG3104 CG10931 Pfdn2 CG8066 CG3587
Tmem131 CG10333 CG6891 Cpr60D aPKC Sse Grp170 Cth CG12096 Gnmt DNAlig1 Cortactin fal mod CASK CG4911 mamo Atac3 mgr CG30383 RpS16 CG13398 CG12617 VhaM9.7-c DIP-epsilon
mRpL20 Nrt CG8060 unc CG33229 CG32708 ifc Tao CG15432 CG16953 CG5399 CG31522 clu CycJ Mlc-c Eps-15 CG31808 CG13806 CG7218 CG1161 Jra CG13887 crol bon CG7536
Pbp49 CG5246 Dcp-1 CG42507 nesd Hip14 CG10445 asRNA:CR44053 HSPC300 Trc8 snoRNA:Me28S-G3255a slv lncRNA:CR43995 mus301 CG11134 Asx Pex5 mol Lsm11 CG34132 asRNA:CR44107 TyrRS-m spt4 alphaCOP rogdi
ct CG18476 Cap-G Bgb CG12520 Trs31 CG33017 ND-ASHI drpr CG3862 rad50 Gpdh3 phr6-4 puf cnn Cam Pym CG6299 alpha-Est2 NaPi-III ATPsynC Doc2 sigmar Tapdelta CG6729
CG33465 mRpL50 CG11679 Gclc CG13364 PEK RpS2 CG4456 wek Sgf29 CG17224 Mvl CG15012 CG15739 RpS17 CG15891 snoRNA:Psi28S-3342 CG7966 Rga Scamp ana tRNA:Ile-AAT-1-4 CG10126 CG42371 slim
FBgn0003888 FBgn0025687 NANS tRNA:Gly-TCC-2-2 Orc2 sowah Mpp6 px eIF4A CG11125 CG17065 Phb1 Arl8 emc Drgx Mvk lncRNA:CR44649 mbt asRNA:CR45481 mus101 Mdh2 RpS19a Syp CG14985 CG6329
Arpc3A Atg14 shf Exo84 CG31431 D12 snRNA:U1:95Ca Nepl4 kipf FBgn0265191 snoRNA:U49:66Da Kr Caper armi CG11714 CG14483 Yod1 CG5359 eIF3h Sos InR mir-1008 CG34232 Trm1 Nadsyn
snoRNA:gcl-a mRpL55 CG31626 emei Prosalpha2 CG2247 hep Synj dl Gpdh1 borr CG17760 veli tra2 lncRNA:CR42862 beta-PheRS Uba1 CG43110 E5 Mcm3 sncRNA:649 CG13430 Atpalpha gnu CG11414
SecS CG8176 Pc htt snRNA:U4:38AB msl-2 Rheb flr CG3448 Asator CG3223 5PtaseI CG10949 mio CG3407 Ppox CtsB CG11267 CG5913 spict oxt pix BckdhB Orai CG6425
CG18343 Dh44 Vps60 Cyp18a1 CG31637 Coq3 tant CG33298 Lsd-2 Dcr-1 sip2 Pex6 DEF8 alphaSnap Syt14 ths pre-mod(mdg4)-X CG7182 pst CG4853 Snx27 CG4101 Ctr1A CG17264 CG18011
CG6479 Atg1 MtnE CG2747 lolal Sgt1 CG33272 asRNA:CR45868 CG15914 CG14561 CG13585 CG42727 CG5953 c12.1 Uck mura Arpc5 mod(mdg4) wit vtd CG43229 GstT2 CG14817 Tim9a Naa30A
CG33230 Diedel PpV CG42258 mei-217 snoRNA:Psi18S-1295 nclb Tsp42Ej CG5382 snoRNA:185 PpD3 CG42674 His4:CG31611 Naa40 Tsc1 ems PlexB Sec16 CG1354 Tim17b eIF6 lncRNA:CR44885 pain CG17625 robo2
CG33303 m-cup da RpL10Ab pall CG8112 SWIP red CG1750 Mkp asRNA:CR43470 fabp Cdc27 ND-PDSW CG14613 wap CG4230 Elp5 Klp3A HisRS disco-r CG12056 ced-6 lncRNA:CR46252 CG32812
B52 Dip-C Fem-1 CG32075 CG5787 CG9286 Pdha Ras64B p38b Cirl CG14562 Herc4 PKD CG32448 Klp31E CG10444 trx CG12054 tRNA:Phe-GAA-1-7 Cap-D2 CG5554 CG11983 Aos1 geminin CG10516
Trax CG9588 Dip-B CG42380 Uba4 RpL36A Kots Dbct Fuca qkr58E-1 Rsf1 lncRNA:CR43651 Tango10 retn CG31638 galla-2 mRpL13 tRNA:Leu-AAG-1-2 uzip FBgn0033465 Mis12 orion Swim Dad slow
lncRNA:CR44463 pelo Arl6IP1 MRG15 Rrp40 CG4553 CG14100 Cat CG10973 CG14829 elfless sncRNA:430t CG17570 shu Csk Trmt61 Clbn Nsf2 dally CG8399 Act5C RNaseX25 ZnT86D grsm Lam
FBgn0058178 Prp39 GCS2beta Rilpl IRSp53 mus304 HmgZ Sc2 Sec13 CG10165 RpS28b a Cdk7 CG34376 CG46309 dre4 pcx hng1 Pex1 Dhc36C Scr CG33111 Ssdp CG16734 CG14646
CG11920 mus312 FBgn0262511 CG4872 Npl4 CG12316 CG15386 FBgn0030170 Rpn8 pinta Sdb lncRNA:CR45444 KdelR CG14434 Kmn2 CG42637 PAPLA1 Atg8a CG11164 Grip75 tko bnl snama eIF1A CG8142
mre11 cu CG12986 His3:CG31613 CG31855 pps path asRNA:CR43257 CG14182 ppan eEF1beta MED6 CG3726 MED1 CG31495 CG4364 hrm Meltrin CG32409 sns daw ERR PIG-Q lncRNA:CR45638 AGBE
CG15535 tRNA:Leu-CAA-2-1 RhoGEF4 Actn3 Lmpt Hr96 Fs ND-42 Ciao1 CG8461 Alg13 tok Rlb1 CG32647 DAAM CG6766 CG6094 Agpat4 CG31798 CG8617 CG5704 PGAP5 CG16863 nolo sesB
Try29F CG8036 CG44085 snoRNA:Me28S-A1666a Der-2 CG18659 CG5131 Liprin-gamma CG30046 wal Prp16 E2f1 CG7215 colt NaCP60E Gbeta76C Hsdl2 CG4806 Atg13 CG14341 CG7208 Prx6a eff Ubc2 lncRNA:CR45552
Lip4 Cyp6a8 Vsp37A su(Hw) CG46314 pre-mod(mdg4)-AA tud GluProRS RpL36 Cmtr1 Pi3K92E CG3652 plx l(1)G0196 Reg-5 gpp FBgn0010812 CG32091 CG5126 FBgn0261353 CG45099 eIF2alpha SrpRbeta CG33116 hdly
Act42A Kyat Prp4k bbg CG8726 trem snoRNA:Me28S-C3227b HDAC3 HnRNP-K snoRNA:Psi18S-301 Hcf D19A Wdr24 140up tRNA:Ala-TGC-1-1 CG3420 mir-9373 Tgi gammaCOP Gdi apt Pp2A-29B Teh1 Tpi Lk6
Tcs1 CG17059 nAChRbeta3 Tim23 sloth1 asRNA:CR44989 Mcm7 Daao1 CG32436 COX4L cnir Men ics CG3961 CG31636 asRNA:CR43463 Pat1 SCOT CG33672 bocks Sema5c Prp40 CG12877 Paics Ku80
CG9706 CG9485 Bx Hsp23 CG15390 PGRP-LD Spx Stlk Tsp42Ee tRNA:Leu-TAG-1-2 Pgant5 Tim10 asRNA:CR46070 E(Pc) Pfdn6 Usp15-31 mRpL46 CG4629 DCTN4-p62 p53 PGAP3 mus81 CG1142 CG5151 CG8516
lncRNA:CR43989 CG8993 CG10343 lncRNA:CR45355 CG2162 CG11248 comt trsn neb kmr asRNA:CR44340 SCAP Rhau Rala CG34015 Vps29 CG4045 Chchd3 Glos CG9300 snoRNA:CG31191-a Gabat brv3 Sf3b1 CG42445
asRNA:CR44114 Cyp6a20 Trf4-1 vir-1 ND-B14 mTor abd-A LysRS CenB1A CG1233 FBgn0284250 dnt Mms19 Arf4 ATPsynD CG11686 Ankrd49 D rpk tRNA:Val-TAC-1-1 corn Hmu CG33453 Aatf Prosbeta6
ph-d CG17834 CG14253 mRpL54 Ir60b Chchd2 DCTN2-p50 lncRNA:CR45393 CG42306 BHD CG8372 CG42326 Qsox1 cnc lncRNA:CR44720 SKIP CR18275 Pal1 pyx CG6707 asRNA:CR45612 Picot FBgn0260388 Sfmbt Pi4KIIalpha
MESR3 Veneno CG10077 wdb lncRNA:CR45540 ast CG17807 nudE Ssu72 arx snoRNA:SC35-b cib lncRNA:CR45221 CG14971 Ptip RanGAP Hakai CG3618 snoRNA:M CG5013 CG18170 snoRNA:Me18S-A425 CG5199 CG13877 mrva
Ercc1 CG42724 RabGGTa Mat89Ba Prp31 wisp CG5196 ebd2 eIF4G2 Cbl CG30100 asRNA:CR44969 CG14322 Ttc1 CG1792 Rpp25 AnxB11 Noa36 ND-20 lncRNA:CR44758 Cyt-c-p TP53INP Kap-alpha3 CG34355 Pfdn1
pita Lrch FBgn0026370 FBgn0028974 CG12104 CG7646 nst Nubp2 Elp4 galla-1 Kal1 Cyp6v1 Srp9 Nmda1 M1BP beta-Man beta'COP Rrp4 NC2beta CG13917 Papss Polr1D SPARC MP1 fz3
Uhg4 pre-mod(mdg4)-B lncRNA:CR43855 Rpn13 CR44383 sun lncRNA:CR45438 D1 MME1 CG31643 Hsp67Bc Cec-Psi1 CG2246 flw CG8281 Pop2 lncRNA:CR44632 how sut1 CG5290 mab-21 Uch Den1 MFS16 CG7920
Rme-8 woc Hsp110 Tsp66E RIOK2 CG32344 Kcmf1 GCS2alpha eIF3l Taf10b Prx5 CG7991 CG33096 CG9215 CG17327 CG31674 asRNA:CR44368 CG31776 Rnf11 CG32195 CG45092 Rho1 TTLL15 Vml XRCC1
Plc21C rtv Sce Nacalpha Sik3 blp lncRNA:CR44740 Dysb CDK2AP1 g CG14818 CR33222 Adsl CG34150 CG33523 pon mon2 Vps52 anchor Nup214 CG34347 Pph13 Tet Hr39 Fas3
Plod CG13601 tRNA:Leu-TAG-1-1 CG12213 FBgn0039959 CG31122 Tl csw CG31908 CG13319 vret CG2202 CG34179 Wdr37 Cf2 ItgaPS5 CCT6 CG32276 IntS6 lncRNA:CR43626 I-2 CCDC53 prd1 shop CG5674
fz2 pre-mod(mdg4)-J GstE6 yip2 Sptz Arl4 CG14795 Nt5a ear smash asRNA:CR43933 rin CG33062 CG31041 CG7011 SMC3 mRpL19 BOD1 orb2 Nt5c CG11858 mthl3 Prosbeta2R2 CkIIalpha CG14043
